Organism: Homo sapiens
Source: Rat Genome Database disease ontology annotations
Evidence codes: EXP inferred from experiment; IAGP association of genotype and phenotype

Genes annotated directly (1):
- CELSR1 (cadherin EGF LAG seven-pass G-type receptor 1): EXP from CTD; IAGP from ClinVar; IAGP from OMIM; 1 more

Disease: yellow nail syndrome
A syndrome that is characterized by an accumulation of protein-rich fluid (lymph) in the soft layers of tissue under the skin resulting in pleural effusions, lymphedema (due to lymphatic hypoplasia) and yellow dystrophic nails hat lack a cuticle, grow slowly, and are loose or detached.
Identifier: DOID:0050468
Synonyms: lymphedema and yellow nails; YNS
Parent terms: is a pigmentation disease; is a syndrome; is a lymphedema; is a Malformed Nails
